PMC10209342-mmc9.xlsx-LFQ Sh2 diGly Up-LFQ Sh2 Proteins Increased In Ubiquitination Used For Venn Diagrams
Homo sapiens, Enrichr library Rummagene signatures

Study: PMC10209342
Set type: gene sets mined from supplementary tables of open-access papers
Resource: https://rummagene.com/

Labelled up (89):
- HNRNPLL (heterogeneous nuclear ribonucleoprotein L like)
- SLC16A13 (solute carrier family 16 member 13)
- PALM (paralemmin)
- GNS (glucosamine (N-acetyl)-6-sulfatase)
- MYOF (myoferlin)
- HSPA4 (heat shock protein family A (Hsp70) member 4)
- PCBP2 (poly(rC) binding protein 2)
- RNF187 (ring finger protein 187)
- DDX21 (DExD-box helicase 21)
- LMNB1 (lamin B1)
- VWA5A (von Willebrand factor A domain containing 5A)
- PPA1 (inorganic pyrophosphatase 1)
- SGPL1 (sphingosine-1-phosphate lyase 1)
- DNAJA1 (DnaJ heat shock protein family (Hsp40) member A1)
- DHX15 (DEAH-box helicase 15)
- UBFD1 (ubiquitin family domain containing 1)
- DDAH2 (DDAH family member 2, ADMA-independent)
- SENP2 (SUMO specific peptidase 2)
- HK1 (hexokinase 1)
- SEPTIN9 (septin 9)
- ENAH (ENAH actin regulator)
- TBCB (tubulin folding cofactor B)
- NDUFAF3 (NADH:ubiquinone oxidoreductase complex assembly factor 3)
- GARS1 (glycyl-tRNA synthetase 1)
- HMGA2 (high mobility group AT-hook 2)
- P4HA1 (prolyl 4-hydroxylase subunit alpha 1)
- NPM1 (nucleophosmin 1)
- ARCN1 (archain 1 coat protein complex I subunit delta)
- ARNT (aryl hydrocarbon receptor nuclear translocator)
- LMNA (lamin A/C)
- CTTN (cortactin)
- LSM14B (LSM family member 14B)
- TMEM119 (transmembrane protein 119)
- JAK1 (Janus kinase 1)
- COPA (coat protein complex I subunit alpha)
- UBTD1 (ubiquitin domain containing 1)
- PLEC (plectin)
- AIP (AHR interacting HSP90 co-chaperone)
- MAVS (mitochondrial antiviral signaling protein)
- ANKH (ANKH inorganic pyrophosphate transport regulator)
- YWHAQ (tyrosine 3-monooxygenase/tryptophan 5-monooxygenase activation protein theta)
- ALDOA (aldolase, fructose-bisphosphate A)
- USP47 (ubiquitin specific peptidase 47)
- P3H1 (prolyl 3-hydroxylase 1)
- MAT2A (methionine adenosyltransferase 2A)
- SRRM2 (serine/arginine repetitive matrix 2)
- HSPA4L (heat shock protein family A (Hsp70) member 4 like)
- CASP3 (caspase 3)
- COL6A2 (collagen type VI alpha 2 chain)
- CLASP1 (cytoplasmic linker associated protein 1)
- PTGES3 (prostaglandin E synthase 3)
- HSPA5 (heat shock protein family A (Hsp70) member 5)
- NHERF1 (NHERF family PDZ scaffold protein 1)
- IGF2BP2 (insulin like growth factor 2 mRNA binding protein 2)
- CYRIB (CYFIP related Rac1 interactor B)
- USP14 (ubiquitin specific peptidase 14)
- MXRA7 (matrix remodeling associated 7)
- ATF3 (activating transcription factor 3)
- HNRNPUL2 (heterogeneous nuclear ribonucleoprotein U like 2)
- TMX3 (thioredoxin related transmembrane protein 3)
- SLC14A1 (solute carrier family 14 member 1 (Kidd blood group))
- TDRD1 (tudor domain containing 1)
- PECR (peroxisomal trans-2-enoyl-CoA reductase)
- CPNE1 (copine 1)
- PDIA4 (protein disulfide isomerase family A member 4)
- VIM (vimentin)
- PEG10 (paternally expressed 10)
- LAMC1 (laminin subunit gamma 1)
- PHF10 (PHD finger protein 10)
- PHGDH (phosphoglycerate dehydrogenase)
- MPRIP (myosin phosphatase Rho interacting protein)
- ELP3 (elongator acetyltransferase complex subunit 3)
- S100A4 (S100 calcium binding protein A4)
- ECSCR (endothelial cell surface expressed chemotaxis and apoptosis regulator)
- DDAH1 (dimethylarginine dimethylaminohydrolase 1)
- CDC37 (cell division cycle 37, HSP90 cochaperone)
- RAD50 (RAD50 double strand break repair protein)
- CRABP1 (cellular retinoic acid binding protein 1)
- UBE4B (ubiquitination factor E4B)
- H2AZ1 (H2A.Z variant histone 1)
- GAP43 (growth associated protein 43)
- EPRS1 (glutamyl-prolyl-tRNA synthetase 1)
- TOR1AIP1 (torsin 1A interacting protein 1)
- HERC2 (HECT and RLD domain containing E3 ubiquitin protein ligase 2)
- FGFR1 (fibroblast growth factor receptor 1)
- RANBP2 (RAN binding protein 2)
- ROCK1 (Rho associated coiled-coil containing protein kinase 1)
- SF3A1 (splicing factor 3a subunit 1)
- S100A10 (S100 calcium binding protein A10)
